# synapsis (GO:0007129)

Organism: Caenorhabditis elegans
Source: WormEnrichr library GO Biological Process AutoRIF
Set type: genes linked to the term through PubMed papers that mention both

Genes (143):
nlp-14, cmk-1, unc-46, cdk-1, lig-4, sgo-1, syp-2, frm-3, glo-4, unc-6, vglu-2, clh-1, lin-11, unc-31, cup-5, htp-1, crt-1, acr-12, nlg-1, cdc-25.3, madd-3, daf-2, eel-1, mpk-1, unc-26,
aex-3, oxi-1, skn-1, brc-1, rpm-1, C27B7.7, mgl-2, unc-36, hus-1, kxd-1, eva-1, jnk-1, daf-16, acr-16, unc-116, glr-1, unc-47, dpy-28, cosa-1, mpz-1, snpn-1, madd-4, F35A5.8, lin-12, ptp-1,
snt-1, snb-1, inx-1, myrf-1, lgc-34, cam-1, ckk-1, pgl-1, src-2, rab-7, unc-64, tax-6, unc-59, egl-19, htp-3, trak-1, wapl-1, lrk-1, glo-1, rig-3, flp-1, lit-1, blos-9, igdb-2, blos-2,
nsy-1, rad-51, casy-1, mig-15, sun-1, dlk-1, unc-2, sup-17, glit-1, apm-3, jkk-1, osm-11, syp-3, tra-1, him-3, lin-14, unc-40, unc-23, dmd-3, pgl-3, lab-1, zyg-12, blos-8, itsn-1, glb-1,
snx-1, spp-10, oig-1, myrf-2, eat-4, crh-1, nrfl-1, daf-6, lin-32, mlk-1, unc-55, cav-1, nab-1, zig-10, nrx-1, nlp-9, sam-4, irx-1, sir-2.1, inx-10, mgl-3, tsp-17, clr-1, hmp-2, unc-50,
nlp-18, arl-8, unc-8, eipr-1, blos-1, unc-57, gbb-2, anc-1, unc-41, brd-1, inx-8, C56E6.2, mgl-1, atg-9, smc-3, unc-84, cav-2, lin-44
